C2orf42 (Homo sapiens): relations recorded in MSigDB transcription factor motif sets

C2orf42 has its expression controlled by ELF2; ELK1.